Structure: V1L.pppp
Species: Caenorhabditis elegans
Database: WormBase anatomy annotations
Description: post-embryonic cell of pedigree V1L.pppp
Identifier: WBbt:0007396
Parent terms: is a post-embryonic cell

Genes expressed here (1):
- lin-42 (PAS domain-containing protein;Period protein homolog lin-42): WBPaper00003729
